Organism: Danio rerio
Source: Gene Ontology annotations
Aspect: biological process
Evidence codes: IBA biological aspect of ancestor

Genes annotated directly (1):
- meioc: involved in, IBA

Further genes annotated to more specific terms (1):
ndc80

GO term: female meiosis I
The cell cycle process in which the first meiotic division occurs in the female germline.
Identifier: GO:0007144
Synonyms: female meiosis I nuclear division
Parent terms: is a meiosis I; is a female meiotic nuclear division
Child terms with annotated genes: spindle assembly involved in female meiosis I (1)
